establishment of endothelial barrier
Macaca mulatta, Gene Ontology annotations

The establishment of a barrier between endothelial cell layers, such as those in the brain, lung or intestine, to exert specific and selective control over the passage of water and solutes, thus allowing formation and maintenance of compartments that differ in fluid and solute composition.

Identifier: GO:0061028
Parent terms: is a endothelial cell development
Child terms with annotated genes: establishment of endothelial blood-brain barrier (1); establishment of endothelial intestinal barrier (6)
Aspect: biological process
Evidence codes: IBA biological aspect of ancestor; IEA electronic annotation; ISS sequence or structural similarity

Genes annotated directly (3):
- PDE2A3: involved in, ISS
- PDE4D (phosphodiesterase 4D): involved in, ISS
- PPP1R16B (protein phosphatase 1 regulatory subunit 16B): involved in, IBA; IEA

Genes annotated directly: involved in, IEA (18):
- RDX (radixin)
- HPSE (heparanase)
- KCTD10 (potassium channel tetramerization domain containing 10)
- RAP1B (RAP1B, member of RAS oncogene family)
- SOX18 (SRY-box transcription factor 18)
- F2RL1 (F2R like trypsin receptor 1)
- ICAM1 (intercellular adhesion molecule 1)
- ROBO4 (roundabout guidance receptor 4)
- RAP1A (RAP1A, member of RAS oncogene family)
- MSN (moesin)
- RAPGEF2 (Rap guanine nucleotide exchange factor 2)
- DSP (desmoplakin)
- PECAM1 (platelet and endothelial cell adhesion molecule 1)
- MARVELD2 (MARVEL domain containing 2)
- EZR (ezrin)
- MYADM (myeloid associated differentiation marker)
- RAPGEF3 (Rap guanine nucleotide exchange factor 3)
- CUL3 (cullin 3)

Further genes annotated to more specific terms (6):
- CLDN3 (claudin 3)
- F11R (F11 receptor)
- RAP2C (RAP2C, member of RAS oncogene family)
- TJP1 (tight junction protein 1)
- TJP2 (tight junction protein 2)
- TJP3 (tight junction protein 3)
